Disease: Paroxysmal kinesigenic choreoathetosis
Species: Homo sapiens
Database: DisGeNET, all sources
UMLS: C1868682
Class: Disease or Syndrome

Score 0.3 or more (2):
PRRT2 KCNA1

Score below 0.1, mostly text-mined (12):
- PRKD1 (protein kinase D1)
- NKX2-1 (NK2 homeobox 1)
- EKD2 (Episodic kinesigenic dyskinesia 2)
- CACNA1A (calcium voltage-gated channel subunit alpha1 A)
- CHRNA4 (cholinergic receptor nicotinic alpha 4 subunit)
- COMT (catechol-O-methyltransferase)
- KCNA5 (potassium voltage-gated channel subfamily A member 5)
- KCNA6 (potassium voltage-gated channel subfamily A member 6)
- PLEK (pleckstrin)
- SLC2A1 (solute carrier family 2 member 1)
- SGCE (sarcoglycan epsilon)
- STX1B (syntaxin 1B)
